Papillary cystadenoma of the epididymis
Homo sapiens, DisGeNET, all sources

UMLS: C4024221
Class: Neoplastic Process

Score 0.1 to 0.3 (6):
- CCND1 (cyclin D1)
- CREBBP (CREB binding lysine acetyltransferase)
- EP300 (EP300 lysine acetyltransferase)
- HNF4A (hepatocyte nuclear factor 4 alpha)
- HNF1B (HNF1 homeobox B)
- VHL (von Hippel-Lindau tumor suppressor)
